Organism: Homo sapiens
Source: Harmonizome dataset Pathway Commons Protein-Protein Interactions
Set type: interacting protein
Association: protein-protein associations from low-throughput or high-throughput protein-protein interaction data
Measurement: association by data aggregation

Genes (90):
APC APP AR BORA BTRC CAMK1D CCNA1 CCNA2 CCNB1 CCNB2 CCNE1 CCNE2 CCNI CDC34 CDK1 CDK2 CDKN3 CHEK1 CHEK2 CLPX COPS4 CSNK1A1 CUL1 CUL3 DMD
DUSP8 E2F1 EEF1A1 EGFR FAM193B FBXW11 FGF21 FTH1 FZR1 GPRASP2 GSK3B HIVEP1 HIVEP2 HLA-C HNF4A HRAS IL3RA KEAP1 KRT79 LMO2 LRRK2 MAP3K5 MAPK14 MAPKAPK2 MAX
MCM3AP MTAP NAA10 NEK11 NFKBIB NFYA NPLOC4 NRDC NUDC OGT ONECUT1 PEX19 PIM1 PKM PLK3 POLR1D PRKACA RAF1 ROCK1 RPS6KA1 SCYL1 SERPINB4 SKP1 SMAD3 SOX5
SUN2 TAF1 TRIB3 TUBGCP2 TUBGCP3 UBB UBC USP47 VAMP8 VCP XPO1 YWHAB YWHAE YWHAQ YWHAZ

Set: CDC25A
cell division cycle 25A. CDC25A is a member of the CDC25 family of phosphatases. CDC25A is required for progression from G1 to the S phase of the cell cycle. It activates the cyclin-dependent kinase CDC2 by removing two phosphate groups. CDC25A is specifically degraded in response to DNA damage, which prevents cells with chromosomal abnormalities from progressing through cell division. CDC25A is an oncogene, although its exact role in oncogenesis has not been demonstrated. Two transcript variants encoding different isoforms have been found for this gene. [provided by RefSeq, Jul 2008] (NCBI Entrez Gene Database, 993)
Link: http://www.ncbi.nlm.nih.gov/gene/993
